Disease: amyotrophic neuralgia
Species: Homo sapiens
Database: GenCC gene-disease validity submissions
Identifier: MONDO:0008076

Genes (1):
- SEPTIN9 (septin 9): strong (autosomal dominant, Labcorp Genetics (formerly Invitae)) PMID:16186812 PMID:19139049; strong (autosomal dominant, PanelApp Australia) PMID:16186812 PMID:19139049
